Compound: Coumarin 120
Species: Homo sapiens
Database: Probes & Drugs

Targets (13):
- ALDH1A1 (aldehyde dehydrogenase 1 family member A1): biochemical pActivity 4.95
- CA1 (carbonic anhydrase 1): biochemical pActivity 5.25
- CA12 (carbonic anhydrase 12): biochemical pActivity 5.04
- CA9 (carbonic anhydrase 9): biochemical pActivity 5.12
- CASP1 (caspase 1): biochemical pActivity 4.6
- CASP7 (caspase 7): biochemical pActivity 4.6
- GAA (alpha glucosidase): biochemical pActivity 4.45
- GLA (galactosidase alpha): biochemical pActivity 4.45
- HPGD (15-hydroxyprostaglandin dehydrogenase): biochemical pActivity 4.6
- HSD17B10 (hydroxysteroid 17-beta dehydrogenase 10): biochemical pActivity 5.3
- KDM4E (lysine demethylase 4E): biochemical pActivity 6.15
- PPIA (peptidylprolyl isomerase A): inhibitor
- REP: biochemical pActivity 5.77
